Organism: Canis lupus familiaris
Source: Gene Ontology annotations
Aspect: biological process
Evidence codes: IBA biological aspect of ancestor; IEA electronic annotation

Genes annotated directly (2):
- LIMD2 (LIM domain containing 2): involved in, IBA
- PLS1 (plastin 1): involved in, IEA; IBA

Genes annotated directly: involved in, IEA (11):
LCP1, RHOD, BAIAP2, ILK, AIF1L, EZR, DMTN, PLS3, ESPN, MARCKS, ADD2

Genes annotated directly: involved in, IBA; IEA (11):
- AIF1 (allograft inflammatory factor 1)
- BAIAP2L1 (BAR/IMD domain containing adaptor protein 2 like 1)
- BAIAP2L2 (BAR/IMD domain containing adaptor protein 2 like 2)
- CALD1 (caldesmon 1)
- ESPNL (espin like)
- FAM107A (family with sequence similarity 107 member A)
- FSCN1 (fascin actin-bundling protein 1)
- FSCN2 (fascin actin-bundling protein 2, retinal)
- FSCN3 (fascin actin-bundling protein 3)
- LIMA1 (LIM domain and actin binding 1)
- SHROOM1 (shroom family member 1)

Further genes annotated to more specific terms (13):
A0A8I3N4J8 FAM171A1 FHDC1 FMN1 FMN2 ITGB5 KCTD13 LUZP1 PHACTR1 RHOA SPIRE1 SPIRE2 ZYX

GO term: actin filament bundle assembly
The assembly of actin filament bundles; actin filaments are on the same axis but may be oriented with the same or opposite polarities and may be packed with different levels of tightness.
Identifier: GO:0051017
Parent terms: is a cellular component assembly; is a actin filament bundle organization
Child terms with annotated genes: contractile actin filament bundle assembly (9); parallel actin filament bundle assembly (5)
